Organism: Homo sapiens
Source: GenCC gene-disease validity submissions

Genes (2):
- ANTXR1 (ANTXR cell adhesion molecule 1): limited (autosomal dominant, Ambry Genetics)
- FLT4 (fms related receptor tyrosine kinase 4): strong (autosomal dominant, Genomics England PanelApp)

Disease: capillary infantile hemangioma
Identifier: MONDO:0011191
